Organism: Mus musculus
Source: Enrichr library MGI Mammalian Phenotype 2017
Set type: genes associated with a phenotype

Genes (11):
Ccr2, Atp13a2, Sirt7, Lrrk2, Slc6a8, Abca4, CCL13, Ppt1, Glmp, Grn, THUMPD3-AS1

Set: MP:0008842 lipofuscinosis
